Organism: Homo sapiens
Source: Enrichr library GWAS Catalog 2025
Set type: genes mapped to variants associated with a trait
Resource: https://www.ebi.ac.uk/gwas

Genes (9):
- NOS1AP (nitric oxide synthase 1 adaptor protein)
- KCNQ1 (potassium voltage-gated channel subfamily Q member 1)
- SSBP3 (single stranded DNA binding protein 3)
- SCN10A (sodium voltage-gated channel alpha subunit 10)
- SOX5 (SRY-box transcription factor 5)
- KLF12 (KLF transcription factor 12)
- TSC22D2 (TSC22 domain family member 2)
- SCN5A (sodium voltage-gated channel alpha subunit 5)
- CAMK2D (calcium/calmodulin dependent protein kinase II delta)

Gene list: T WAVE MORPHOLOGY RESTITUTION DURING RECOVERY FROM EXERCISE
